presynaptic intermediate filament cytoskeleton
Homo sapiens, Gene Ontology annotations

The intermediate filament cytoskeleton that is part of a presynapse.

Identifier: GO:0099182
Parent terms: is a intermediate filament cytoskeleton; is a presynaptic cytoskeleton
Aspect: cellular component
Evidence codes: IDA direct assay; IEA electronic annotation

Genes annotated directly (2):
- NEFL (neurofilament light chain): is active in, IEA
- RAD51 (RAD51 recombinase): is active in, IDA PMID:18003859
